# SM2R.pap

Organism: Caenorhabditis elegans
Source: WormBase anatomy annotations

post-embryonic cell of pedigree SM2R.pap

Genes expressed here (1):
- dig-1 (Mesocentin): WBPaper00028377

Identifier: WBbt:0007334
Parent terms: is a post-embryonic cell
